microRNA set: fumarate transmembrane transporter activity (GO:0015138)
Species: Homo sapiens
Database: miEAA, GO Annotations indirect mature

microRNAs (1):
- hsa-miR-124-3p
